TSSC1
Homo sapiens, Enrichr library BioPlex 2017

Set type: proteins that physically interact with the named protein or belong to its complex
Resource: http://bioplex.hms.harvard.edu/

Genes (23):
CCT2 CCT3 CCT5 CCT6A CCT6B CCT7 DHH DTNBP1 EXOC1 FDXR LDHC LRIF1 RPL23 SNAP29 TCP1 TUBA4A VPS50 VPS51 VPS52 VPS53 VPS54 YEATS2 ZNF518A
